Organism: Mus musculus
Source: Gene Ontology annotations
Aspect: cellular component
Evidence codes: IBA biological aspect of ancestor; IEA electronic annotation; ISO sequence orthology

Genes annotated directly (3):
- Pex5l (peroxisomal biogenesis factor 5-like): part of, ISO
- Cngb3: part of, IBA; IEA; ISO
- Cngb1: part of, IBA; ISO; IEA

Genes annotated directly: part of, IBA; ISO (4):
- Cnga3
- Cnga2
- Cnga1
- Cnga4

GO term: intracellular cyclic nucleotide activated cation channel complex
A protein complex that forms a transmembrane channel through which cations ions may pass in response to an intracellular cyclic nucleotide binding to the channel complex or one of its constituent parts.
Identifier: GO:0017071
Parent terms: is a cation channel complex
